metanephric interstitial fibroblast development
Gallus gallus, Gene Ontology annotations

The process whose specific outcome is the progression of a metanephric interstitial fibroblast over time, from its formation to the mature structure.

Identifier: GO:0072259
Synonyms: metanephros interstitial cell development
Parent terms: is a renal interstitial fibroblast development; part of metanephric interstitial fibroblast differentiation
Aspect: biological process
Evidence codes: IEA electronic annotation

Genes annotated directly (1):
- OSR1 (odd-skipped related transciption factor 1): involved in, IEA
